Organism: Mus musculus
Source: CellMarker 2.0
Tissue: Lung
Condition: Renal adenocarcinoma

Marker genes (2):
- Pdgfrb (platelet derived growth factor receptor, beta polypeptide): experiment (PMID 34133923)
- Mcam (melanoma cell adhesion molecule): experiment (PMID 34133923)

Cell type: Pericyte, Lung, Renal adenocarcinoma
Cell Ontology: CL:0000669
Papers: Tumor vessel co-option probed by single-cell analysis. Cell reports 2021 (PMID 34133923)
